Gene set: venous blood vessel development (GO:0060841)
Species: Danio rerio
Database: FishEnrichr library GO Biological Process 2018
Set type: genes annotated to a Gene Ontology biological process

Genes (13):
aggf1, ccbe1, dll4, ephx2, flt1, flt4, isl2a, meis1b, nr2f1b, nr2f2, spry2, tnnt2a, vegfc
